SMAGP
Homo sapiens, miEAA, miRTarBase mature

microRNAs (32):
- hsa-miR-1976
- hsa-miR-6794-3p
- hsa-miR-1281
- hsa-miR-4485-5p
- hsa-miR-4294
- hsa-miR-4423-5p
- hsa-miR-8055
- hsa-miR-3135b
- hsa-miR-1267
- hsa-miR-6783-3p
- hsa-miR-23b-5p
- hsa-miR-4430
- hsa-miR-498-5p
- hsa-miR-3672
- hsa-miR-660-3p
- hsa-miR-6864-3p
- hsa-miR-1304-3p
- hsa-miR-1343-3p
- hsa-miR-129-5p
- hsa-miR-4279
- hsa-miR-367-5p
- hsa-miR-744-3p
- hsa-miR-939-3p
- hsa-miR-3652
- hsa-miR-6501-5p
- hsa-miR-6829-3p
- hsa-miR-6791-3p
- hsa-miR-3664-5p
- hsa-miR-4639-3p
- hsa-miR-23a-5p
- hsa-miR-6742-3p
- hsa-miR-6852-5p
